Organism: Xenopus tropicalis
Source: Gene Ontology annotations
Aspect: biological process
Evidence codes: IBA biological aspect of ancestor

Genes annotated directly (2):
- inpp5k (inositol polyphosphate-5-phosphatase K): involved in, IBA
- pask (PAS domain containing serine/threonine kinase): involved in, IBA

GO term: negative regulation of glycogen biosynthetic process
Any process that stops, prevents, or reduces the frequency, rate or extent of the chemical reactions and pathways resulting in the formation of glycogen.
Identifier: GO:0045719
Synonyms: down regulation of glycogen biosynthetic process; down-regulation of glycogen biosynthetic process; downregulation of glycogen biosynthetic process; negative regulation of glycogen anabolism; negative regulation of glycogen biosynthesis; negative regulation of glycogen formation
Parent terms: is a regulation of glycogen biosynthetic process; is a negative regulation of macromolecule biosynthetic process; is a negative regulation of glycogen metabolic process
Regulates: negatively regulates glycogen biosynthetic process
